Organism: Caenorhabditis elegans
Source: WormEnrichr library InterPro Domains 2019
Set type: genes whose proteins contain a domain or belong to a family

Genes (17):
his-12, his-16, his-19, his-21, his-3, his-30, his-33, his-43, his-47, his-51, his-53, his-57, his-61, his-65, his-68, his-7, htz-1

Gene list: Histone H2A, C-terminal domain
